Organism: Escherichia coli K-12
Source: iModulonDB, PRECISE 278
Method: independent component analysis of RNA-seq profiles; genes with weights of opposite sign move in opposite directions

Genes (14):
- ilvM (acetolactate synthase II subunit IlvM): weight +0.210
- b4488_2: weight +0.192
- b4488_1: weight +0.175
- ilvD (dihydroxy-acid dehydratase): weight +0.146
- ilvA (threonine deaminase): weight +0.146
- thrB (homoserine kinase): weight +0.138
- ilvE (branched-chain-amino-acid aminotransferase): weight +0.135
- thrC (threonine synthase): weight +0.134
- ilvC (ketol-acid reductoisomerase (NADP(+))): weight +0.131
- leuA (2-isopropylmalate synthase): weight +0.125
- leuB (3-isopropylmalate dehydrogenase): weight +0.121
- leuC (3-isopropylmalate dehydratase subunit LeuC): weight +0.120
- leuD (3-isopropylmalate dehydratase subunit LeuD): weight +0.117
- yaaX (DUF2502 domain-containing protein YaaX): weight +0.096

iModulon: Leu/Ile
Regulator: Ile-tRNA or IlvY or Leu-tRNA
Function: Branched-chain amino acid biosynthesis
Category: Amino Acid and Nucleotide Biosynthesis
